# detection of chemical stimulus involved in sensory perception of bitter taste

Organism: Sus scrofa
Source: Gene Ontology annotations
Aspect: biological process
Evidence codes: IBA biological aspect of ancestor; IEA electronic annotation

The series of events required for a bitter taste stimulus to be received and converted to a molecular signal.

Genes annotated directly: involved in, IBA; IEA (7):
TAS2R1, TAS2R3, TAS2R16, TAS2R40, TAS2R39, TAS2R4, TAS2R7

Genes annotated directly: involved in, IBA (11):
- A0A5G2QX37
- A0A5G2RA33
- F1SSN1
- GNAT2 (G protein subunit alpha transducin 2)
- LOC100154902 (taste receptor type 2 member 20-like)
- RTP1 (receptor transporter protein 1)
- RTP2 (receptor transporter protein 2)
- RTP3 (receptor transporter protein 3)
- RTP4 (receptor transporter protein 4)
- RTP5 (receptor transporter protein 5 (putative))
- TAS2R9 (taste 2 receptor member 9)

Genes annotated directly: involved in, IEA (5):
- CA6 (carbonic anhydrase 6)
- LPO (lactoperoxidase)
- TAS2R10 (taste 2 receptor member 10)
- TAS2R41 (taste 2 receptor member 41)
- TAS2R60 (taste 2 receptor member 60)

Identifier: GO:0001580
Synonyms: bitter taste detection; perception of bitter taste, detection of chemical stimulus; perception of bitter taste, sensory transduction of chemical stimulus; sensory detection of bitter taste; sensory detection of chemical stimulus during perception of bitter taste; sensory transduction of bitter taste
Parent terms: is a detection of chemical stimulus involved in sensory perception of taste; part of sensory perception of bitter taste
